# transcription initiation-coupled chromatin remodeling

Organism: Macaca mulatta
Source: Gene Ontology annotations
Aspect: biological process
Evidence codes: IBA biological aspect of ancestor; IEA electronic annotation

An epigenetic mechanism of regulation of gene expression that involves chromatin remodeling to capacitate gene expression by either modifying the chromatin fiber, the nucleosomal histones, or the DNA.

Genes annotated directly (5):
- FAM47E (family with sequence similarity 47 member E): involved in, IBA; IEA
- MEN1 (menin 1): involved in, IBA; IEA
- ATAD2B (ATPase family AAA domain containing 2B): involved in, IBA
- ATAD2 (ATPase family AAA domain containing 2): involved in, IBA
- WDR5 (WD repeat domain 5): involved in, IBA; IEA

Genes annotated directly: involved in, IEA (33):
- CTCFL (CCCTC-binding factor like)
- LOC713490 (RNA-binding protein 4)
- SMARCD1 (SWI/SNF related, matrix associated, actin dependent regulator of chromatin, subfamily d, member 1)
- TRMT112 (tRNA methyltransferase activator subunit 11-2)
- KAT8 (lysine acetyltransferase 8)
- PRMT3 (protein arginine methyltransferase 3)
- SMARCA4 (SWI/SNF related, matrix associated, actin dependent regulator of chromatin, subfamily a, member 4)
- MACROH2A1 (macroH2A.1 histone)
- EP300 (E1A binding protein p300)
- BRD7 (bromodomain containing 7)
- SIRT7 (sirtuin 7)
- KMT2A (lysine methyltransferase 2A)
- PADI2 (peptidyl arginine deiminase 2)
- RBBP5 (RB binding protein 5, histone lysine methyltransferase complex subunit)
- KAT7 (lysine acetyltransferase 7)
- GLYR1 (glyoxylate reductase 1 homolog)
- ARID5B (AT-rich interaction domain 5B)
- ZNHIT1 (zinc finger HIT-type containing 1)
- ATF2 (activating transcription factor 2)
- PHF2 (PHD finger protein 2)
- HEMK2 (HemK methyltransferase 2, ETF1 glutamine and histone H4 lysine)
- VPS72 (vacuolar protein sorting 72 homolog)
- MYOCD (myocardin)
- SGF29 (SAGA complex associated factor 29)
- NOC2L (NOC2 like nucleolar associated transcriptional repressor)
- WBP2 (WW domain binding protein 2)
- TP53 (tumor protein p53)
- SMARCB1 (SWI/SNF related, matrix associated, actin dependent regulator of chromatin, subfamily b, member 1)
- SPHK2 (sphingosine kinase 2)
- ASH2L (ASH2 like, histone lysine methyltransferase complex subunit)
- SPI1 (Spi-1 proto-oncogene)
- KDM5A (lysine demethylase 5A)
- DPY30 (dpy-30 histone methyltransferase complex regulatory subunit)

Further genes annotated to more specific terms (7):
OGG1 EGR1 TET1 APOBEC2 AICDA TET2 APEX1

Identifier: GO:0045815
Synonyms: chromatin-mediated maintenance of transcription; epigenetic maintenance of chromatin in transcription-competent conformation; maintenance of chromatin in transcription-competent conformation; transciptional initiation-coupled chromatin remodeling; transcription initiation coupled chromatin remodeling; transcription initiation coupled chromatin remodelling
Parent terms: is a positive regulation of gene expression, epigenetic; part of transcription initiation at RNA polymerase II promoter
Child terms with annotated genes: positive regulation of gene expression via chromosomal CpG island demethylation (7)
